Term: periodontitis
Species: Homo sapiens
Database: DISEASES (Jensen lab), experiments channel; confidence from 1 to 5
Description: A periodontal disease characterized by progressive destruction of the tooth-supporting apparatus including clinical attachment loss, alveolar bone loss, periodontal pocketing, and gingival bleeding, that is associated with inflammation and dysbiotic plaque biofilms.
Identifier: DOID:824
Synonyms: chronic pericementitis; pericementitis
Parent terms: is a bacterial infectious disease; is a periodontal disease

Genes annotated directly (3):
- FTO (FTO alpha-ketoglutarate dependent dioxygenase): confidence 2, TIGA
- RPGRIP1L (RPGRIP1 like): confidence 2, TIGA
- TCF7L2 (transcription factor 7 like 2): confidence 2, TIGA

Genes annotated directly: confidence 1, TIGA (66):
- AKAP6 (A-kinase anchoring protein 6)
- ARAP1 (ArfGAP with RhoGAP domain, ankyrin repeat and PH domain 1)
- ASCL2 (achaete-scute family bHLH transcription factor 2)
- ATG16L2 (autophagy related 16 like 2)
- ATP5MC1 (ATP synthase membrane subunit c locus 1)
- ATP6V0A1 (ATPase H+ transporting V0 subunit a1)
- BTNL2 (butyrophilin like 2)
- CALCOCO2 (calcium binding and coiled-coil domain 2)
- CCND2 (cyclin D2)
- COASY (Coenzyme A synthase)
- CRACR2A (calcium release activated channel regulator 2A)
- EHBP1L1 (EH domain binding protein 1 like 1)
- ERI1 (exoribonuclease 1)
- FAM89B (family with sequence similarity 89 member B)
- FCHSD2 (FCH and double SH3 domains 2)
- FGF23 (fibroblast growth factor 23)
- FRMD8 (FERM domain containing 8)
- GIP (gastric inhibitory polypeptide)
- GLT6D1 (glycosyltransferase 6 domain containing 1)
- HAS1 (hyaluronan synthase 1)
- HLA-DRA (major histocompatibility complex, class II, DR alpha)
- HSD17B1 (hydroxysteroid 17-beta dehydrogenase 1)
- IGF2 (insulin like growth factor 2)
- IGF2BP2 (insulin like growth factor 2 mRNA binding protein 2)
- INS (insulin)
- INS-IGF2 (INS-IGF2 readthrough)
- ITGB6 (integrin subunit beta 6)
- KCNK7 (potassium two pore domain channel subfamily K member 7)
- KCNT1 (potassium sodium-activated channel subfamily T member 1)
- LCN9 (lipocalin 9)
- LTBP3 (latent transforming growth factor beta binding protein 3)
- MAP3K11 (mitogen-activated protein kinase kinase kinase 11)
- MLX (MAX dimerization protein MLX)
- NAGLU (N-acetyl-alpha-glucosaminidase)
- NPAS3 (neuronal PAS domain protein 3)
- OBP2A (odorant binding protein 2A)
- PAEP (progestagen associated endometrial protein)
- PDE2A (phosphodiesterase 2A)
- PLEKHH3 (pleckstrin homology, MyTH4 and FERM domain containing H3)
- PPP1R3B (protein phosphatase 1 regulatory subunit 3B)
- PRMT8 (protein arginine methyltransferase 8)
- PSMC3IP (PSMC3 interacting protein)
- RBMS1 (RNA binding motif single stranded interacting protein 1)
- RETREG3 (reticulophagy regulator family member 3)
- SCYL1 (SCY1 like pseudokinase 1)
- SHISA9 (shisa family member 9)
- SIGLEC14 (sialic acid binding Ig like lectin 14)
- SIGLEC5 (sialic acid binding Ig like lectin 5)
- SIGLEC6 (sialic acid binding Ig like lectin 6)
- SNF8 (SNF8 subunit of ESCRT-II)
- SOHLH1 (spermatogenesis and oogenesis specific basic helix-loop-helix 1)
- SPACA6 (sperm acrosome associated 6)
- STARD10 (StAR related lipid transfer domain containing 10)
- TH (tyrosine hydroxylase)
- THADA (THADA armadillo repeat containing)
- TIGAR (TP53 induced glycolysis regulatory phosphatase)
- TRA2B (transformer 2 beta homolog)
- TSBP1 (testis expressed basic protein 1)
- TTLL6 (tubulin tyrosine ligase like 6)
- TUBG1 (tubulin gamma 1)
- TUBG2 (tubulin gamma 2)
- UBE2Z (ubiquitin conjugating enzyme E2 Z)
- ZFHX3 (zinc finger homeobox 3)
- ZFP36L2 (ZFP36 like 2 zinc finger CCCH-type)
- ZNF175 (zinc finger protein 175)
- ZNRD2 (zinc ribbon domain containing 2)
